Organism: Homo sapiens
Source: Enrichr library ARCHS4 TFs Coexp
Set type: genes whose expression correlates most with the named gene across public RNA-seq samples
Resource: http://amp.pharm.mssm.edu/archs4

Genes (299):
CCNE1, HNRNPA1P20, COX8C, CCT2, MYSM1, DGUOK, PRAMEF27, SERP1, RO60, ZIK1, EIF1, RP11-510I6.2, GOLGA2P8, GS1-114I9.3, AC005779.2, DPM1, RSL1D1, PCID2, RP11-208G20.2, SF3A3, FAM238A, GDI2, OLA1, BIK, TPRX2,
SLC6A5, RP11-402P6.15, ZIM3, PRAMEF20, KHDC3L, TLCD4-RWDD3, EIF4H, ANKRD20A18P, PLCD1, RP11-801G16.2, SNAI1P1, EIF3I, EMC7, AMD1, RP11-241F15.1, CTD-2027I19.2, AC010132.11, ZNF142, DPPA3, PRAMEF11, ABHD17AP5, METTL16, KNOP1P4, CTC-250P20.2, SALL4,
USP28, RP11-1280N14.3, SSX4, PRAMEF5, AL356585.1, TRMT112, BCCIP, MRPS22, PRAMEF26, SSX4B, CENPU, RP11-166O4.4, AL356585.2, RPL23AP88, AC104532.2, NR6A1, ZFPL1, TRIM60, ZFP42, KLHL15, USP44, PGM3, SRSF7, HNRNPC, ZNF723,
FAM151A, HNRNPA1, ZNF767P, UFSP2, SEC23IP, NDRG3, PRAMEF15, PRAMEF25, PRAMEF6, PRAMEF18, CCNB1IP1, DPPA3P2, RBMS2P1, MRPL10, SDCBP, BP-21264C1.1, CA13, ZNF207, SRSF10, MBD3L2, RP11-17M15.2, TMBIM6, TOMM6, RP11-421K23.1, TRIM75,
DPH1, PRAMEF17, HNRNPCL4, TPRX1, COX6CP10, IFT52, CETN4P, RP11-95M15.2, HTR2B, ZBTB16, SPANXD, RP11-88I21.1, ZNF679, GTF2A2, SMIM17, CCNB1, OTULINL, RPE, MDH2, CNBP, RP11-74M13.5, PRAMEF4, COXFA4, SOX15, RP11-244N20.7,
NAE1, SESN2, PRMT5, SMN2, ZNF418, GPATCH3, AC073264.6, CTB-25J19.1, GPR156, PCDHB19P, SUCO, C8orf33, SH3GLB1, TRIAP1, FBXO5, PMF1-BGLAP, EIF3M, FZD10, KDM4C, DUXB, PTGES3, COL6A4P1, ZNF134, HDAC2, ELOBP4,
GOSR2, ZFP90, TMX2, DPRX, SPMIP9, LYPLA1, GPR143, ZNF845, RP11-963H1.1, CDK7, RP11-486G15.1, SLC11A2, IST1, NOLC1, TAS1R1, MANSC4, RP11-168A11.4, PRMT3, PSMD8, ZRANB2, BRDT, TSNAX-DISC1, GIP, AC026369.1, CH17-258A22.4,
KHDC1P1, ESS2, RP11-178C3.1, PRAMEF12, POLR3GL, ZNF551, DPPA2, ZNF280A, SMIM2, POLE3, VPS37A, SMURF2P1, AK4P3, RP11-114M5.1, DEDD2, HNRNPCL2, SYS1-DBNDD2, ARL4D, KBTBD7, BRIX1, FAM162B, RP13-228J13.6, SNHG33, AC083899.3, EAPP,
STARD3NL, POM121L14P, RFT1, NRBP1, SFTA3, KLF17, ATP5F1B, GLYATL1B, KLRB1, RP11-257K9.8, JARID2, IQCB1, PRAMEF22, RP11-240B13.2, PRAMEF19, PRPF38A, CH17-13I23.3, MTND4P14, AC243734.1, PAIP1P1, XRCC5, AC003005.4, RPP30, MAP1LC3B, NIPSNAP1,
SLC25A3, ARHGAP19, RRN3P2, GINS3, ORC1, FAM86B2, CHCHD2, BECN2, PCDHB16, SRA1, TPMT, CH17-431G21.1, TET1, ZNF304, TBPL1, DDX39A, TSR1, STAP1, SLC7A5P2, ZNF224, HNRNPCL3, TIMM10B, SEC11B, GLRX3, MC5R,
DDIAS, ZCCHC7, NOL6, LDHB, ERVK3-1, AC098828.3, HNRNPCL1, CTD-2538A21.1, INVS, SRPRB, ARPIN-AP3S2, ZSCAN5B, PTTG2, TNFSF4, RNF138, PARL, MTND2P26, CCT4, ZNF529, CCT8, ZSCAN4, RP11-554D14.4, MEMO1P1, GINS1, ZNF143,
MSH2, AK4, ALG1L15P, PABPC5, CES5A, CCN3, ARGFX, FOXR1, ZNF735, CTC-359D24.3, NONOP2, UBE2G1, KLHL11, EIF3L, RARS1, FANCL, SINHCAF, PHB1P9, RP11-432M8.17, GNPDA1, MAPK6, RPL21P24, DUXA, RP11-763B22.7

Gene set: ZNF256 human tf ARCHS4 coexpression
